inverted papilloma
Drosophila melanogaster, Alliance of Genome Resources disease annotations

A mucosal tumor of the urinary bladder or nasal cavity in which proliferating epithelium is invaginated beneath the surface and is more smoothly rounded than in other papillomas. (Stedman, 25th ed)

Identifier: DOID:3179
Synonyms: Inverted Papillomas; squamous cell inverted papilloma
Parent terms: is a papilloma
Evidence codes: IEA electronic annotation

Associated genes (1):
- Pvr (PDGF- and VEGF-receptor related): marker via orthology, IEA based on KDR (Hsa)
